Bufo japonicus: curated Gene Ontology annotations
Source: UniProt-GOA
Evidence codes: ISS sequence or structural similarity

extracellular region (cellular component, GO:0005576)
- OVCH2 (Ovochymase-2): located in, ISS
